carboxylesterase activity
Sus scrofa, Gene Ontology annotations

Catalysis of the reaction: a carboxylic ester + H2O = a carboxylate + an alcohol + H+.

Identifier: GO:0106435
Parent terms: is a carboxylic ester hydrolase activity
Aspect: molecular function
Evidence codes: IBA biological aspect of ancestor; IEA electronic annotation; ISS sequence or structural similarity

Genes annotated directly (4):
- ALDH2 (aldehyde dehydrogenase 2 family member): enables, ISS
- LOC100736962 (liver carboxylesterase): enables, IEA; IBA
- CES5A (carboxylesterase 5A): enables, IEA; IBA
- CES1 (carboxylesterase 1): enables, IBA; IEA

Genes annotated directly: enables, IEA (5):
ACHE, CEL, CES3, FAAH, TNFAIP6
